Compounds and their targets, DGIdb
Organism: Homo sapiens

UCM 724: MTNR1A (inhibitor; GuideToPharmacology); MTNR1B (inhibitor; GuideToPharmacology)
4P-PDOT: MTNR1A (inhibitor; GuideToPharmacology); MTNR1B (inhibitor; GuideToPharmacology)
UCM 549: MTNR1A (inhibitor; GuideToPharmacology); MTNR1B (inhibitor; GuideToPharmacology)
VLB-01: MTNR1B (TTD)
RAMELTEON: MTNR1B (agonist; ChEMBL, GuideToPharmacology, TEND, TTD, TdgClinicalTrial); MTNR1A (agonist; ChEMBL, GuideToPharmacology, TEND, TTD, TdgClinicalTrial)
5-METHOXY-LUZINDOLE: MTNR1B (agonist; GuideToPharmacology)
UCM 765: MTNR1B (agonist; GuideToPharmacology)
[125I]S70254: MTNR1B (agonist; GuideToPharmacology)
[125I]DIV880: MTNR1B (agonist; GuideToPharmacology)
ISOAMYL-AGOMELATINE: MTNR1B (agonist; GuideToPharmacology)
CIFEA: MTNR1B (agonist; GuideToPharmacology)
BOMPPA: MTNR1B (agonist; GuideToPharmacology)
UCM1014: MTNR1B (agonist; GuideToPharmacology)
GR 196429: MTNR1B (agonist; GuideToPharmacology); MTNR1A (agonist; GuideToPharmacology)
GR 128107: MTNR1B (agonist; GuideToPharmacology); MTNR1A (agonist; GuideToPharmacology)
ICOA-13: MTNR1B (agonist; GuideToPharmacology); MTNR1A (agonist; GuideToPharmacology)
LY 156735: MTNR1B (agonist; GuideToPharmacology); MTNR1A (agonist; GuideToPharmacology)
S26284: MTNR1B (agonist; GuideToPharmacology); MTNR1A (agonist; GuideToPharmacology)
EFPPEA: MTNR1B (agonist; GuideToPharmacology); MTNR1A (agonist; GuideToPharmacology)
S24014: MTNR1B (agonist; GuideToPharmacology); MTNR1A (agonist; GuideToPharmacology)
[125I]SD6: MTNR1B (agonist; GuideToPharmacology); MTNR1A (agonist; GuideToPharmacology)
UCSF4226: MTNR1B (agonist; GuideToPharmacology); MTNR1A (agonist; GuideToPharmacology)
2-(INDOLIN-1YL)-MELATONIN: MTNR1B (inhibitor; GuideToPharmacology)
UCM 454: MTNR1B (inhibitor; GuideToPharmacology)
DH97: MTNR1B (inhibitor; GuideToPharmacology)
(HYDROXYMETHYLPHENYL)AGOMELATINE: MTNR1B (inhibitor; GuideToPharmacology)
5-HEAT: MTNR1B (inhibitor; GuideToPharmacology); MTNR1A (agonist; GuideToPharmacology)
S26131: MTNR1B (inhibitor; GuideToPharmacology); MTNR1A (inhibitor; GuideToPharmacology)
S20928: MTNR1B (inhibitor; GuideToPharmacology); MTNR1A (inhibitor; GuideToPharmacology)
MTOR KINASE INHIBITOR AZD8055: MTOR (CIViC); HRAS (CIViC)
GNF-PF-2442: MTOR (DTC)
BISLEUCONOTHINE A: MTOR (DTC)
GNF-PF-3770: MTOR (DTC)
GNF-PF-388: MTOR (DTC)
NU-6027: MTOR (DTC); ATAD5 (DTC)
TCMDC-124166: MTOR (DTC); ATXN2 (DTC); TP53 (DTC)
TRIFLUPERIDOL: MTOR (DTC); CYP2D6 (DTC)
BUTACLAMOL: MTOR (DTC); DRD1 (DTC)
IFENPRODIL: MTOR (DTC); DRD1 (DTC)
TCMDC-125578: MTOR (DTC); TP53 (DTC)
